Set: positive regulation of DNA replication
Species: Homo sapiens
Database: Harmonizome dataset GO Biological Process Annotations 2023
Description: Any process that activates or increases the frequency, rate or extent of DNA replication. (Gene Ontology, GO_0045740)
Link: http://amigo.geneontology.org/amigo/term/GO_0045740
Set type: biological process
Association: gene-biological process associations from curated gene annotations
Measurement: association by literature curation

Genes (19):
- ATAD5 (ATPase family AAA domain containing 5)
- BAZ1A (bromodomain adjacent to zinc finger domain 1A)
- BCAR3 (BCAR3 adaptor protein, NSP family member)
- BRPF3 (bromodomain and PHD finger containing 3)
- CDT1 (chromatin licensing and DNA replication factor 1)
- CTC1 (CST telomere replication complex component 1)
- DHX9 (DExH-box helicase 9)
- DNA2 (DNA replication helicase/nuclease 2)
- EGF (epidermal growth factor)
- EGFR (epidermal growth factor receptor)
- EREG (epiregulin)
- FAF1 (Fas associated factor 1)
- GLI1 (GLI family zinc finger 1)
- GLI2 (GLI family zinc finger 2)
- KAT7 (lysine acetyltransferase 7)
- NPM2 (nucleophosmin/nucleoplasmin 2)
- PCNA (proliferating cell nuclear antigen)
- SMARCA5 (SNF2 related chromatin remodeling ATPase 5)
- STON1 (stonin 1)
